# epidermis development

Organism: Danio rerio
Source: Gene Ontology annotations
Aspect: biological process
Evidence codes: IBA biological aspect of ancestor; IEA electronic annotation; IGI genetic interaction; IMP mutant phenotype; ISS sequence or structural similarity

The process whose specific outcome is the progression of the epidermis over time, from its formation to the mature structure. The epidermis is the outer epithelial layer of an animal, it may be a single layer that produces an extracellular material (e.g. the cuticle of arthropods) or a complex stratified squamous epithelium, as in the case of many vertebrate species.

Genes annotated directly (12):
- grhl3 (grainyhead like transcription factor 3): acts upstream of or within, IGI with ZFIN:ZDB-MRPHLNO-101108-8, ZFIN:ZDB-MRPHLNO-130215-2 PMID:22931925; IGI with ZFIN:ZDB-MRPHLNO-141230-25, ZFIN:ZDB-MRPHLNO-180514-1 PMID:29242584
- ybx1 (Y box binding protein 1): involved in, ISS
- snap29 (synaptosome associated protein 29): acts upstream of or within, IMP PMID:30718891
- llgl2 (LLGL scribble cell polarity complex component 2): acts upstream of or within, IMP PMID:15983403
- st14a (ST14 transmembrane serine protease matriptase a): acts upstream of or within, IGI with ZFIN:ZDB-GENO-071219-4, ZFIN:ZDB-MRPHLNO-080227-2 PMID:17881499
- irf6 (interferon regulatory factor 6): involved in, IMP PMID:32582293
- grhl1 (grainyhead like transcription factor 1): acts upstream of or within, IMP PMID:19757382; IGI with ZFIN:ZDB-MRPHLNO-101108-8, ZFIN:ZDB-MRPHLNO-130215-2 PMID:22931925
- svep1 (sushi, von Willebrand factor type A, EGF and pentraxin domain containing 1): acts upstream of or within, IMP PMID:27892606 | involved in, IBA; IEA
- spint1a (serine peptidase inhibitor, Kunitz type 1 a): acts upstream of or within, IMP PMID:17728346; IGI with ZFIN:ZDB-GENO-071219-4, ZFIN:ZDB-MRPHLNO-080227-2 PMID:17881499; IMP PMID:17881499
- col17a1a (collagen, type XVII, alpha 1a): acts upstream of or within, IMP PMID:20670682
- znf750 (zinc finger protein 750): involved in, ISS; IBA
- arhgef19 (Rho guanine nucleotide exchange factor 19): acts upstream of or within, IGI with ZFIN:ZDB-MRPHLNO-141230-25, ZFIN:ZDB-MRPHLNO-180514-1 PMID:29242584

Further genes annotated to more specific terms (80):
pho, dctn2, tomt, mvda, plecb, pacsin1b, irf7, kdf1a, jag1b, slc44a4, gmds, clrn2, si:dkey-222f2.1, trrap, rbm24a, pcdh15a, tmem132e, pdzd7b, gfi1ab, abcb6a, lrp5, slc39a7, myo7aa, foxi3a, gpr156,
dlx4b, lmx1bb, tgm1l6, atp6v0d1, dspb, capn12, pax5, cops5, krt8, dspa, insm1a, popdc1, mcoln1b, krt4, kdf1b, foxi3b, krt5, otofb, fgf3, abca12, myo6a, slc33a2, myo6b, hcn1, mib1,
s1pr2, cdh2, dlx3b, mcoln1a, wars1, dcdc2b, slc4a2b, stat3, pleca, llgl1, smpx, neurod1, irx4a, tgm1l2, ush1c, jag2a, grxcr1a, tgm1, atp11a, ovol1a, lhfpl5b, tp53, tp63, zgc:136930, foxj1b,
ush1ga, slc26a2, prox1a, si:dkey-222n6.2, atoh1a

Identifier: GO:0008544
Parent terms: is a tissue development; is a animal gross anatomical part developmental process
Child terms with annotated genes: epidermal cell differentiation (72); epidermis morphogenesis (4); skin epidermis development (8)
